VirusMINT
Organism: Homo sapiens
Source: Enrichr
Each entry lists human proteins that interact, or are predicted to interact, with a virus or viral protein.

NCKIPSD, RAF1 (Avian sarcoma virus (strain PR2257))
PPP2CA (Rous sarcoma virus (strain Schmidt-Ruppin A))
MAGI1, WWP1, WWP2 (Rous sarcoma virus - Schmidt-Ruppin D)
PABPN1 (Influenza A virus (strain A/Turkey/Oregon/71 H7N3))
TBP (Human adenovirus 31)
SPINT2 (Hepatitis E virus (strain Mexico))
SPINT2, AMBP (Hepatitis E virus (strain Burma))
HDAC1, E4F1 (Fowl adenovirus 1 (strain CELO / Phelps))
TGFA (Bacteriophage lambda)
HSP90AA1, STAT1, EIF2AK2, UBQLN1 (Hepatitis C virus genotype 1a (isolate 1))
BBC3, BCL2L11, BAD, BAX, BAK1, PMAIP1, BID (Vaccinia virus (strain L-IVP))
TBP, YY1, RB1, POU5F1P4, POU5F1, POU5F1P3 (Human adenovirus B serotype 3)
DDB1, STAT2 (Simian virus 5 (strain W3))
DDB1, FBXW4, RXRA, L3MBTL3, MKRN1, E4F1, HIF1A, SKP2 (Hepatitis B virus)
DDX3X, CDC42BPA (Hepatitis C virus subtype 1b)
JUN, RBM3, HNRNPA2B1, EIF2AK2, MAPK8IP1, MAP2K7 (Vaccinia virus (strain Copenhagen))
RB1 (Human adenovirus 7)
DLG1 (Human adenovirus 9)
DLG1, JUND, IKBKG (Human T-lymphotropic virus 1)
STAT3, TRAF2, IL6ST, IKBKG (Human herpesvirus 8)
PML (Human cytomegalovirus (strain AD169))
NPM1 (Hepatitis delta virus (isolate American))
SP1 (Human herpesvirus 3)
RB1, E2F1 (Human adenovirus E)
RB1, TINAGL1, GPS2, E2F1, XRCC1, E2F3, PMSP, PATZ1 (Human papillomavirus type 1a)
